# Condensed chromosome, centromeric region

Organism: Homo sapiens
Source: Enrichr library Jensen COMPARTMENTS
Set type: proteins located in a subcellular compartment
Resource: http://compartments.jensenlab.org/

Genes (108):
AHCTF1, ANAPC16, AURKA, AURKB, AURKC, BIRC5, BOD1, BOD1L2, BUB1, BUB1B, BUB3, CBX3, CCNB1, CEBPB, CENPA, CENPC, CENPE, CENPF, CENPH, CENPK, CENPM, CENPN, CENPO, CENPS, CENPT,
CENPU, CENPV, CENPW, CFDP1, CHAMP1, CKAP5, CLASP1, CLASP2, CSNK1A1, DCTN3, DCTN5, DCTN6, DSN1, DYNC1I1, DYNC1LI1, DYNLT3, ERCC6L, FBXO28, GPATCH11, HJURP, INCENP, ITGB3BP, KANSL1, KIF2B, KIF2C,
KMT5B, KMT5C, KNL1, KNSTRN, KNTC1, LRWD1, MAD1L1, MAD2L1, MEAF6, MIS12, MIS18BP1, NCAPD2, NCAPD3, NDC80, NDE1, NDEL1, NEK2, NSL1, NUDCD2, NUF2, NUP107, NUP133, NUP37, NUP43, NUP85,
ORC2, PHF2, PHF6, PINX1, PLK1, PMF1, PPP1CC, RANGAP1, RASSF2, REC8, SEH1L, SEPTIN2, SEPTIN6, SEPTIN7, SGO1, SGO2, SKA1, SKA2, SKA3, SMC1A, SPAG5, SPC24, SPC25, SPDL1, SPOUT1,
SS18L1, STRA13, TP53BP1, ZNF207, ZNF276, ZW10, ZWILCH, ZWINT
